# cytoskeleton organization

Organism: Dictyostelium discoideum
Source: Gene Ontology annotations
Aspect: biological process
Evidence codes: IBA biological aspect of ancestor; IEA electronic annotation; IMP mutant phenotype

A process that is carried out at the cellular level which results in the assembly, arrangement of constituent parts, or disassembly of cytoskeletal structures.

Genes annotated directly (10):
- DDB_G0292780 (hypothetical protein): involved in, IBA
- DDB_G0293234 (N-acetyltransferase, non-catalytic subunit): involved in, IBA
- dscA-1 (discoidin I, A chain): acts upstream of or within, IMP (part of aggregation involved in sorocarp development) PMID:1334012 | involved in, IEA
- dscA-2 (discoidin I, A chain): acts upstream of or within, IMP (part of aggregation involved in sorocarp development) PMID:1334012 | involved in, IEA
- dscC-1 (discoidin I, C chain and B chain): acts upstream of or within, IMP (part of aggregation involved in sorocarp development) PMID:1334012 | involved in, IEA
- dscC-2 (discoidin I, C chain and B chain): acts upstream of or within, IMP (part of aggregation involved in sorocarp development) PMID:1334012 | involved in, IEA
- dscD-1 (discoidin I, D chain): acts upstream of or within, IMP (part of aggregation involved in sorocarp development) PMID:1334012 | involved in, IEA
- dscD-2 (discoidin I, D chain): acts upstream of or within, IMP (part of aggregation involved in sorocarp development) PMID:1334012 | involved in, IEA
- dscE (discoidin II): acts upstream of or within, IMP (part of aggregation involved in sorocarp development) PMID:1334012 | involved in, IEA
- fam40 (FAM40 family protein): involved in, IBA

Genes annotated directly: involved in, IEA (53):
act1, act10, act11, act12, act13, act14, act15, act16, act17, act18, act19, act2, act20, act21, act22, act23, act24, act25, act26, act27, act28, act29, act3, act31, act33,
act4, act5, act6, act7, act8, act9, arpH, cap, DD7-1, DDB_G0270212, DDB_G0274309, DDB_G0275519, DDB_G0278025, DDB_G0279449, DDB_G0281889, DDB_G0288031, fia, gpaB, gxcD, gxcZ, kif5, ndrC, talB, tubA, vilA,
vilB, vilC, vilD

Further genes annotated to more specific terms (276):
mgp1, cnrN, calA, mlcR, twfA, sadA, DDB_G0294557, aurK, limF, eb1, phg2, DDB_G0283355, wasA, DDB_G0284997, racH, fimD, DDB_G0268038, sun1, DDB_G0291810, arcD, pikB, DDB_G0276317, myoD, dhcA, DDB_G0278809,
racQ, mhkB, dlpB, cofD-2, rab21, DDB_G0278903, cenB, forH, DDB_G0285313, pppA, cofD-1, DDB_G0276779, kif13, fttB, DDB_G0293308, ndkC-2, DAip1, DDB_G0275731, frpA, cenA, DDB_G0283441, acpA, vwkA, kif9, arpB,
DDB_G0289429, arpC, ndkC-1, frmA, DDB_G0293708, DDB_G0282287, hspc300, napA, abpB, DDB_G0284167, myoK, gefL, rac1B, DDB_G0284065, rapgapB, tubB, dnmA, arcE, DDB_G0280205, DDB_G0267588, DDB_G0284219, rgaA, kif8, phr2AB, vinA,
tbcC, pten, DDB_G0279649, DDB_G0292878, corA, racJ, kif2, mhkD, arcA, DDB_G0290575, ctnA, ak1, pho2A, mlcD, cofA, myoG, rasG, ppp2r4, cofE, clasp, DDB_G0271812, myoA, racF2, pakD, pakA,
gefB, DDB_G0287165, DDB_G0288323, gcA, kif10, DDB_G0280249, DDB_G0276395, abpD, myoF, spc97, hook, acpB, racA, tbcB, mhkA, DDB_G0292142, tbcD, pikA, DDB_G0289701, mlcE, limC, gxcB, myoC, ctxB, DDB_G0283827,
DDB_G0288895, DDB_G0292664, racC, rasC, sevA, tubC, chcA, limD1, abpA, DDB_G0275495, vasP, dwwA, racP, abpE-2, myoI, cbpB, DDB_G0267974, kif6, calB, pkbA, gnrC, myoM, elmoE, DDB_G0289033, aarA,
lis1, racL, proA, tbcE, icpA, DDB_G0268334, spkA-2, myoH, nudE, mhkC, myoJ, DDB_G0269824, efaAI, DDB_G0274695, secG, dync1li1, DDB_G0281049, mhcA, abpE-1, DDB_G0283111, docD, gskA, forA, rapA, rab8A,
racE, epnA, DDB_G0272472, phdA, plk, gnrB, cofB, elmoC, ponA, hatA, corB, DDB_G0289563, racG, racF1, DDB_G0280015, racN, gnrA, limE, tacc1, rps4, efa1B, shkA, racI, myoE, forB,
gemA, hatC, csaA, rasS, forF, rdiA, proC, lvsA, talA, frmC, abpC, cofC-1, mtaA, racM, rac1C, DDB_G0275337, forG, spkA-1, gapA, DDB_G0282215, DDB_G0290509, DDB_G0288569, forJ, comA, DDB_G0290305,
cofF, elmoD, forE, forD, DDB_G0272811, arcB, efaAII, dlpA, racB, hipA, elmoA, rac1A, DDB_G0276805, dynF, DDB_G0284957, rasB, ampA, DDB_G0285265, spc98, DDB_G0293498, gpbA, DDB_G0282241, DDB_G0282851, sgcA, DDB_G0279655,
gefV, DDB_G0267948, forC, racD, ctxA, nhe1, dymA, fimA, wipA, dicA, srfA, racO, arcC, kif4, sglA, acaA, DDB_G0271676, hatB, scrA, enlA, cofC-2, DDB_G0282859, nek2, myoB, proB,
xacA

Identifier: GO:0007010
Synonyms: cytoskeleton organisation
Parent terms: is a organelle organization
Child terms with annotated genes: microtubule cytoskeleton organization (74); actin cytoskeleton organization (219); cortical cytoskeleton organization (56); establishment or maintenance of cytoskeleton polarity (3)
